# NONHSAG035896

Organism: Homo sapiens
Source: miEAA, NPInter mature

microRNAs (6):
- hsa-miR-363-5p
- hsa-miR-367-3p
- hsa-miR-92a-1-5p
- hsa-miR-25-3p
- hsa-miR-92b-3p
- hsa-miR-542-3p
